# intracellularly cyclic nucleotide-activated monoatomic cation channel activity

Organism: Danio rerio
Source: Gene Ontology annotations
Aspect: molecular function
Evidence codes: IEA electronic annotation

Enables the transmembrane transfer of a monoatomic cation by a channel that opens when intracellular cyclic nucleotide has been bound by the channel complex or one of its constituent parts.

Genes annotated directly: enables, IEA (10):
- cnga1a (cyclic nucleotide gated channel subunit alpha 1a)
- cnga1b (cyclic nucleotide gated channel subunit alpha 1b)
- cnga2b (cyclic nucleotide gated channel subunit alpha 2b)
- cnga3a (cyclic nucleotide gated channel subunit alpha 3a)
- cnga3b
- cnga4 (cyclic nucleotide gated channel subunit alpha 4)
- cngb1a (cyclic nucleotide gated channel subunit beta 1a)
- cngb3.1 (cyclic nucleotide gated channel subunit beta 3, tandem duplicate 1)
- cngb3.2 (cyclic nucleotide gated channel subunit beta 3, tandem duplicate 2)
- cngk (cyclic nucleotide-gated potassium channel)

Identifier: GO:0005221
Synonyms: intracellular cyclic nucleotide activated monoatomic cation channel activity; intracellular cyclic nucleotide-activated monoatomic cation channel activity
Parent terms: is a intracellularly ligand-gated monoatomic ion channel activity; is a cyclic nucleotide-activated monoatomic ion channel activity; is a ligand-gated monoatomic cation channel activity
Child terms with annotated genes: intracellularly cAMP-activated cation channel activity (5); intracellularly cGMP-activated cation channel activity (5)
